Aortic Valve Insufficiency
Homo sapiens, miEAA, MNDR precursor

microRNAs (12):
hsa-mir-1184-1, hsa-mir-509-1, hsa-mir-371a, hsa-mir-124-2, hsa-mir-124-3, hsa-mir-663a, hsa-mir-664a, hsa-mir-151a, hsa-mir-451a, hsa-mir-1972-1, hsa-mir-203a, hsa-mir-486-1
